Organism: Mus musculus
Source: Rat Genome Database disease ontology annotations
Evidence codes: IAGP association of genotype and phenotype; ISO sequence orthology

Genes annotated directly (1):
- Ccn6 (cellular communication network factor 6): IAGP from MouseDO; ISO from CTD; ISO from OMIM; 1 more

Disease: progressive pseudorheumatoid arthropathy of childhood
A osteochondrodysplasia characterized by autosomal recessive inheritance with typical onset around 3 years of age, progressive severe degenerative joint disease, platyspondyly, epiphyseal enlargement but absence of inflammatory joint disease that has material basis in homozygous or compound heterozygous mutation in the CHST3 gene on chromosome 10q22.
Identifier: DOID:0090004
Synonyms: CCN6-RELATED CONDITION; PPAC; PPD; progressive pseudorheumatoid dysplasia; SEDT-PA; spondyloepiphyseal dysplasia tarda-progressive arthropathy syndrome
Parent terms: is a autosomal recessive disease; is a osteochondrodysplasia; is a arthropathy
